# alpha-tubulin binding

Organism: Xenopus tropicalis
Source: Gene Ontology annotations
Aspect: molecular function
Evidence codes: IBA biological aspect of ancestor; IEA electronic annotation; ISS sequence or structural similarity

Binding to the microtubule constituent protein alpha-tubulin.

Genes annotated directly (6):
- dnal1 (dynein, axonemal, light chain 1): enables, IBA
- efhc1 (EF-hand domain (C-terminal) containing 1): enables, IBA
- spast (spastin): enables, ISS
- tbcb (tubulin folding cofactor B): enables, IEA
- trappc14 (trafficking protein particle complex subunit 14): enables, IEA; IBA
- washc1 (WASH complex subunit 1): enables, IEA; ISS

Identifier: GO:0043014
Synonyms: alpha tubulin binding
Parent terms: is a tubulin binding
